Organism: Caenorhabditis elegans
Source: WormBase anatomy annotations

Genes expressed here (1):
- nlp-8 (SFDRMGGTEFGLM): WBPaper00004975

Structure: pm6VL
Pharyngeal muscle cell
Identifier: WBbt:0004307
Parent terms: is a pm6
